Organism: Schizosaccharomyces pombe
Source: PomBase single-locus phenotype annotations (part 1 of 3)

Genes whose perturbation gives this phenotype (1312):
- aat1: aat1delta (deletion, cell growth assay) PMID:37787768
- abc2: abc2delta (deletion, cell growth assay) PMID:37787768
- abc4: abc4delta (deletion, cell growth assay) PMID:37787768
- abo1: abo1delta (deletion, cell growth assay) PMID:37787768
- abp2: abp2delta (deletion, cell viability assay) PMID:34984977
- abz2: abz2delta (deletion, cell growth assay) PMID:37787768
- acb1: acb1delta (deletion, cell growth assay) PMID:37787768
- ace2: ace2delta (deletion, cell growth assay) PMID:37787768
- acl4: acl4delta (deletion, cell growth assay) PMID:37787768
- ada2: ada2delta (deletion, cell growth assay) PMID:37787768
- ade10: ade10delta (deletion, cell growth assay) PMID:37787768
- ade2: ade2delta (deletion, cell growth assay) PMID:37787768
- ade3 (phosphoribosylformylglycinamidine synthase Ade3): ade3delta (deletion, cell growth assay) PMID:37787768
- ade4: ade4delta (deletion, cell growth assay) PMID:37787768
- ade5: ade5delta (deletion, cell growth assay) PMID:37787768
- ade7: ade7delta (deletion, cell growth assay) PMID:37787768
- ade8: ade8delta (deletion, cell growth assay) PMID:37787768
- adh1 (alcohol dehydrogenase Adh1): adh1delta (deletion, cell growth assay) PMID:34984977; adh1delta (deletion, cell growth assay) PMID:37787768
- adh4: adh4delta (deletion, cell growth assay) PMID:37787768
- agn1: agn1delta (deletion, cell growth assay) PMID:37787768
- ago1: ago1delta (deletion, cell growth assay) PMID:37787768
- aif1: aif1delta (deletion, cell growth assay) PMID:37787768
- aim21: aim21delta (deletion, cell growth assay) PMID:37787768
- aim22: aim22delta (deletion, cell growth assay) PMID:37787768
- aip1: aip1delta (deletion, cell growth assay) PMID:37787768
- air1: air1delta (deletion, cell growth assay) PMID:37787768
- alb1: alb1delta (deletion, cell growth assay) PMID:37787768
- alg11: gmd3- (unknown, Not assayed or wild type, cell growth assay) PMID:11015724
- alg12: alg12delta (deletion, cell growth assay) PMID:37787768
- alg14: alg14delta (deletion, cell growth assay) PMID:37787768
- alg3: alg3delta (deletion, cell growth assay) PMID:37787768
- alg5: alg5delta (deletion, cell growth assay) PMID:37787768
- alg6: alg6delta (deletion, cell growth assay) PMID:37787768
- alg8: alg8delta (deletion, cell growth assay) PMID:37787768
- alg9 (mannosyltransferase complex subunit Alg9): alg9delta (deletion, cell growth assay) PMID:37787768
- alm1: alm1delta (deletion, cell growth assay) PMID:37787768
- alo1: alo1delta (deletion, cell growth assay) PMID:37787768
- alp31: alp31delta (deletion, cell growth assay) PMID:37787768
- alp7: alp7delta (deletion, cell growth assay) PMID:37787768
- aly2: aly2delta (deletion, cell growth assay) PMID:37787768
- ams1: ams1delta (deletion, cell growth assay) PMID:37787768
- ani1: ani1delta (deletion, cell growth assay) PMID:37787768
- any2: any2delta (deletion, cell growth assay) PMID:37787768
- apl2 (AP-1 adaptor complex beta subunit Apl2): apl2delta (deletion, cell growth assay) PMID:37787768
- apl4: apl4delta (deletion, cell growth assay) PMID:37787768
- apl5: apl5delta (deletion, cell growth assay) PMID:37787768
- apl6: apl6delta (deletion, cell growth assay) PMID:37787768
- apm3: apm3delta (deletion, cell growth assay) PMID:37787768
- apq12: apq12delta (deletion, cell growth assay) PMID:37787768
- aps1: aps1delta (deletion, cell growth assay) PMID:37787768
- aps3: aps3delta (deletion, cell growth assay) PMID:37787768
- arb1: arb1delta (deletion, cell growth assay) PMID:37787768
- arb2: arb2delta (deletion, cell growth assay) PMID:37787768
- are2: are2delta (deletion, cell growth assay) PMID:37787768
- arg1: arg1delta (deletion, cell growth assay) PMID:37787768
- arg11: arg11delta (deletion, cell growth assay) PMID:37787768
- arg12: arg12delta (deletion, cell growth assay) PMID:37787768
- arg3: arg3delta (deletion, cell growth assay) PMID:37787768
- arg41: arg41delta (deletion, cell growth assay) PMID:37787768
- arg5: arg5delta (deletion, cell growth assay) PMID:37787768
- arg6: arg6delta (deletion, cell growth assay) PMID:37787768
- arp42: arp42delta (deletion, cell growth assay) PMID:37787768
- arp5: arp5delta (deletion, cell growth assay) PMID:37787768
- arp8: arp8delta (deletion, cell growth assay) PMID:37787768
- art1: art1delta (deletion, cell growth assay) PMID:37787768
- asc1: asc1delta (deletion, cell growth assay) PMID:37787768
- ase1: ase1delta (deletion, cell growth assay) PMID:37787768
- ash2: ash2delta (deletion, cell growth assay) PMID:37787768
- ask1: ask1delta (deletion, cell growth assay) PMID:37787768
- asl1: asl1delta (deletion, cell growth assay) PMID:37787768
- asp1: asp1delta (deletion, cell growth assay) PMID:37787768
- asr1: asr1delta (deletion, cell growth assay) PMID:37787768
- atb2: atb2delta (deletion, cell growth assay) PMID:37787768
- atd1: atd1delta (deletion, cell growth assay) PMID:37787768
- atd2 (aldehyde dehydrogenase): atd2delta (deletion, cell growth assay) PMID:37787768
- atf1: atf1delta (deletion, cell growth assay) PMID:37787768
- atf21: atf21delta (deletion, cell growth assay) PMID:37787768
- atg11 (autophagy associated protein kinase regulator Atg11): atg11delta (deletion, cell growth assay) PMID:37787768
- atg1801: atg1801delta (deletion, cell growth assay) PMID:37787768
- atg1802: atg1802delta (deletion, cell viability assay) PMID:34984977
- atg1803: atg1803delta (deletion, cell growth assay) PMID:37787768
- atg24: atg24delta (deletion, cell growth assay) PMID:37787768
- atg3: atg3delta (deletion, cell growth assay) PMID:37787768
- ath1: ath1delta (deletion, cell growth assay) PMID:37787768
- atp1: atp1delta (deletion, cell growth assay) PMID:37787768
- atp10: atp10delta (deletion, cell growth assay) PMID:37787768
- atp11: atp11delta (deletion, cell growth assay) PMID:37787768
- atp12: atp12delta (deletion, cell growth assay) PMID:37787768
- atp15: atp15delta (deletion, cell growth assay) PMID:37787768
- atp16: atp16delta (deletion, cell growth assay) PMID:37787768
- atp17: atp17delta (deletion, cell growth assay) PMID:37787768
- atp25: atp25delta (deletion, cell growth assay) PMID:37787768
- atp3: atp3delta (deletion, cell growth assay) PMID:37787768
- atp7: atp7delta (deletion, cell growth assay) PMID:37787768
- aut12: mon1delta (deletion, cell growth assay) PMID:34984977; mon1delta (deletion, cell growth assay) PMID:37787768
- bcs1: bcs1delta (deletion, cell growth assay) PMID:37787768
- bdc1: bdc1delta (deletion, cell growth assay) PMID:37787768
- bdf1: bdf1delta (deletion, cell growth assay) PMID:37787768
- blt1: blt1delta (deletion, cell growth assay) PMID:37787768
- bmt2: bmt2delta (deletion, cell growth assay) PMID:37787768
- bot1: bot1delta (deletion, cell growth assay) PMID:37787768
- brc1: brc1delta (deletion, cell growth assay) PMID:37787768
- brl2: brl2delta (deletion, cell growth assay) PMID:37787768
- bro1: bro1delta (deletion, cell growth assay) PMID:37787768
- bst1: bst1delta (deletion, cell growth assay) PMID:37787768
- btb1: btb1delta (deletion, cell growth assay) PMID:37787768
- btb3: btb3delta (deletion, cell growth assay) PMID:37787768
- btf3: btf3delta (deletion, cell growth assay) PMID:37787768
- bub1: bub1delta (deletion, cell growth assay) PMID:37787768
- bud20: bud20delta (deletion, cell growth assay) PMID:37787768
- bud23: bud23delta (deletion, cell growth assay) PMID:37787768
- byr3 (translational activator, zf-CCHC type zinc finger protein): byr3delta (deletion, cell growth assay) PMID:37787768
- caa1 (aspartate aminotransferase): caa1delta (deletion, cell growth assay) PMID:37787768
- caf1: caf1delta (deletion, cell growth assay) PMID:37787768
- caf16 (CCR4-Not complex subunit Caf16): caf16delta (deletion, cell growth assay) PMID:37787768
- cao2: cao2delta (deletion, cell growth assay) PMID:37787768
- cap1: cap1delta (deletion, cell growth assay) PMID:37787768
- car1: car1delta (deletion, cell growth assay) PMID:37787768
- cay1: cay1delta (deletion, cell growth assay) PMID:37787768
- cbf11: cbf11delta (deletion, cell growth assay) PMID:37787768
- cbp4: cbp4delta (deletion, cell growth assay) PMID:37787768
- cbp8: cbp8delta (deletion, cell growth assay) PMID:37787768
- ccc2: ccc2delta (deletion, cell growth assay) PMID:37787768
- cch1: cch1delta (deletion, cell growth assay) PMID:37787768
- ccp1: ccp1delta (deletion, cell growth assay) PMID:37787768
- ccq1: ccq1delta (deletion, cell growth assay) PMID:37787768
- ccs1: ccs1delta (deletion, cell growth assay) PMID:37787768
- cdc73: cdc73delta (deletion, cell growth assay) PMID:37787768
- cdr1: cdr1delta (deletion, cell growth assay) PMID:37787768
- cdt2: cdt2delta (deletion, cell growth assay) PMID:37787768
- cgi121: cgi121delta (deletion, cell growth assay) PMID:37787768
- cho1: cho1delta (deletion, cell growth assay) PMID:37787768
- cho2: cho2delta (deletion, cell growth assay) PMID:37787768
- chp1: chp1delta (deletion, cell growth assay) PMID:37787768
- cid13: cid13delta (deletion, cell growth assay) PMID:37787768
- cid14 (TRAMP complex poly(A) polymerase subunit Cid14): cid14delta (deletion, cell growth assay) PMID:37787768
- cit1: cit1delta (deletion, cell growth assay) PMID:37787768
- ckb1: ckb1delta (deletion, cell growth assay) PMID:37787768
- cki2: cki2delta (deletion, cell growth assay) PMID:37787768
- cki3: cki3delta (deletion, cell growth assay) PMID:37787768
- ckk2: ckk2delta (deletion, cell growth assay) PMID:37787768
- clg1: clg1delta (deletion, cell growth assay) PMID:34984977
- clp1: clp1delta (deletion, cell growth assay) PMID:37787768
- clr1: clr1delta (deletion, cell growth assay) PMID:37787768
- clr4: clr4delta (deletion, cell growth assay) PMID:37787768
- cms1: cms1delta (deletion, cell growth assay) PMID:37787768
- coa2: coa2delta (deletion, cell growth assay) PMID:37787768
- coa3: coa3delta (deletion, cell growth assay) PMID:37787768
- coa4: coa4delta (deletion, cell growth assay) PMID:37787768
- coq10: coq10delta (deletion, cell growth assay) PMID:37787768
- coq11: coq11delta (deletion, cell growth assay) PMID:37787768
- coq12: coq12delta (deletion, cell growth assay) PMID:37787768
- coq4: coq4delta (deletion, cell growth assay) PMID:37787768
- coq5: coq5delta (deletion, cell growth assay) PMID:37787768
- coq6: coq6delta (deletion, cell growth assay) PMID:37787768
- coq7: coq7delta (deletion, cell growth assay) PMID:37787768
- coq8: coq8delta (deletion, cell growth assay) PMID:37787768
- coq9: coq9delta (deletion, cell growth assay) PMID:37787768
- cor1: cor1delta (deletion, cell growth assay) PMID:37787768
- cox16: cox16delta (deletion, cell growth assay) PMID:37787768
- cox17: cox17delta (deletion, cell growth assay) PMID:37787768
- cox19: cox19delta (deletion, cell growth assay) PMID:37787768
- cox20: cox20delta (deletion, cell growth assay) PMID:37787768
- cox4 (cytochrome c oxidase subunit IV): cox4delta (deletion, cell growth assay) PMID:37787768
- cox5: cox5delta (deletion, cell growth assay) PMID:37787768
- cox9 (cytochrome c oxidase subunit VIIa): cox9delta (deletion, cell growth assay) PMID:37787768
- cpc2 (40S ribosomal protein RACK1): cpc2delta (deletion, cell growth assay) PMID:37787768
- cqd1: cqd1delta (deletion, cell growth assay) PMID:34984977; cqd1delta (deletion, cell growth assay) PMID:37787768
- csi1: csi1delta (deletion, cell growth assay) PMID:37787768
- csi2: csi2delta (deletion, cell growth assay) PMID:37787768
- csk1 (cyclin-dependent kinase-activating kinase Csk1): csk1delta (deletion, cell growth assay) PMID:37787768
- csm1: csm1delta (deletion, cell growth assay) PMID:37787768
- csn2: csn2delta (deletion, cell growth assay) PMID:37787768
- csn4: csn4delta (deletion, cell growth assay) PMID:37787768
- css1: css1delta (deletion, cell growth assay) PMID:37787768
- cta5: cta5delta (deletion, cell growth assay) PMID:37787768
- cti6 (Rpd3L histone deacetylase complex PHD finger subunit Cti6): cti6delta (deletion, cell growth assay) PMID:37787768
- ctl1: ctl1delta (deletion, cell growth assay) PMID:37787768
- ctp1: ctp1delta (deletion, cell growth assay) PMID:37787768
- ctr1 (protein ctr1): ctr1delta (deletion, cell growth assay) PMID:37787768
- ctr4: ctr4delta (deletion, cell growth assay) PMID:37787768
- ctr6: ctr6delta (deletion, cell growth assay) PMID:37787768
- ctu1: ctu1delta (deletion, cell growth assay) PMID:37787768
- cue2: cue2delta (deletion, cell growth assay) PMID:34984977
- cuf1: cuf1delta (deletion, cell growth assay) PMID:37787768
- cul4: cul4delta (deletion, cell growth assay) PMID:37787768
- cum1: cum1delta (deletion, cell growth assay) PMID:37787768
- cwf11: cwf11delta (deletion, cell growth assay) PMID:37787768
- cwf12: cwf12delta (deletion, cell growth assay) PMID:37787768
- cwf14: cwf14delta (deletion, cell growth assay) PMID:37787768
- cwf29: cwf29delta (deletion, cell growth assay) PMID:37787768
- cxr1: cxr1delta (deletion, cell growth assay) PMID:37787768
- cyb502 (cytochrome b5): cyb502delta (deletion, cell growth assay) PMID:37787768
- cyp3: cyp3delta (deletion, cell growth assay) PMID:37787768
- cyp9: cyp9delta (deletion, cell growth assay) PMID:37787768
- cyr1: cyr1delta (deletion, cell growth assay) PMID:37787768
- cys11: cys11delta (deletion, cell growth assay) PMID:37787768
- cys2: cys2delta (deletion, cell growth assay) PMID:37787768
- dad1 (DASH complex subunit Dad1): dad1delta (deletion, cell growth assay) PMID:37787768
- dad2: dad2delta (deletion, cell growth assay) PMID:37787768
- dad3: dad3delta (deletion, cell growth assay) PMID:37787768
- dal2: dal2delta (deletion, cell growth assay) PMID:37787768
- dal51: dal51delta (deletion, cell growth assay) PMID:37787768
- dbl2: dbl2delta (deletion, cell growth assay) PMID:34984977; dbl2delta (deletion, cell growth assay) PMID:37787768
- dbp7: dbp7delta (deletion, cell growth assay) PMID:37787768
- dbr1: dbr1delta (deletion, cell growth assay) PMID:37787768
- dcn1: dcn1delta (deletion, cell growth assay) PMID:37787768
- dcw1: dcw1delta (deletion, cell growth assay) PMID:37787768
- ddb1: ddb1delta (deletion, cell growth assay) PMID:37787768
- ddr48: ddr48delta (deletion, cell growth assay) PMID:37787768
- deg1: deg1delta (deletion, cell growth assay) PMID:37787768
- dep1: dep1delta (deletion, cell growth assay) PMID:37787768
- dhd1: dhd1delta (deletion, cell growth assay) PMID:37787768
- dhm1: dhm1delta (deletion, cell growth assay) PMID:37787768
- dhm2: dhm2delta (deletion, cell growth assay) PMID:37787768
- dhx29 (ATP-dependent RNA/DNA helicase): dhx29delta (deletion, cell growth assay) PMID:37787768
- dia4: dia4delta (deletion, cell growth assay) PMID:37787768
- did2 (ESCRT III complex subunit Did2): did2delta (deletion, cell growth assay) PMID:37787768
- did4: did4delta (deletion, cell growth assay) PMID:37787768
- din1 (RNA NAD-cap (NAD-forming) hydrolase/RNA pyrophosphohydrolase Din1): din1delta (deletion, cell growth assay) PMID:37787768
- dip1: dip1delta (deletion, cell growth assay) PMID:37787768
- dlc2: dlc2delta (deletion, cell growth assay) PMID:37787768
- dma1: dma1delta (deletion, cell growth assay) PMID:37787768
- dml1 (GTPase dml1): dml1delta (deletion, cell growth assay) PMID:37787768
- dnt1: dnt1delta (deletion, cell growth assay) PMID:37787768
- dom34 (translation release factor eRF1 family protein): dom34delta (deletion, cell growth assay) PMID:37787768
- dot2: dot2delta (deletion, cell growth assay) PMID:37787768
- dpc13: dpc13delta (deletion, cell growth assay) PMID:37787768
- dph1: dph1delta (deletion, cell growth assay) PMID:37787768
- dph2 (diphthamide biosynthesis protein): dph2delta (deletion, cell growth assay) PMID:37787768
- dph3: dph3delta (deletion, cell growth assay) PMID:37787768
- dph4: dph4delta (deletion, cell growth assay) PMID:37787768
- dph6: dph6delta (deletion, cell growth assay) PMID:37787768
- dph7: dph7delta (deletion, cell growth assay) PMID:37787768
- dsc2: dsc2delta (deletion, cell growth assay) PMID:37787768
- dsc3: dsc3delta (deletion, cell growth assay) PMID:37787768
- dss1: dss1delta (deletion, cell growth assay) PMID:37787768
- duc2: duc2delta (deletion, cell growth assay) PMID:37787768
- duo1: duo1delta (deletion, cell growth assay) PMID:37787768
- eaf6: eaf6delta (deletion, cell growth assay) PMID:37787768
- eaf7 (NuA4 histone acetyltransferase complex subunit Eaf7): eaf7delta (deletion, cell growth assay) PMID:37787768
- eap1: eap1delta (deletion, cell growth assay) PMID:37787768
- eca39: eca39delta (deletion, cell growth assay) PMID:37787768
- ecl3: ecl3delta (deletion, cell growth assay) PMID:37787768
- ecm33: ecm33delta (deletion, cell growth assay) PMID:37787768
- efc25: efc25delta (deletion, cell growth assay) PMID:37787768
- efr3: efr3delta (deletion, cell growth assay) PMID:37787768
- eft201: eft201delta (deletion, cell growth assay) PMID:37787768
- eft202: eft202delta (deletion, cell growth assay) PMID:37787768
- egt1: egt1delta (deletion, cell growth assay) PMID:37787768
- elc1: elc1delta (deletion, cell growth assay) PMID:37787768
- elf1: elf1delta (deletion, cell growth assay) PMID:37787768
- ell1: ell1delta (deletion, cell growth assay) PMID:37787768
- elp1: elp1delta (deletion, cell growth assay) PMID:34984977
- elp2: elp2delta (deletion, cell growth assay) PMID:37787768
- elp3: elp3delta (deletion, cell growth assay) PMID:37787768
- elp4: elp4delta (deletion, cell growth assay) PMID:37787768
- elp5: elp5delta (deletion, cell growth assay) PMID:37787768
- elp6: elp6delta (deletion, cell growth assay) PMID:34984977
- emc1: emc1delta (deletion, cell growth assay) PMID:37787768
- emc3 (protein Emc3): emc3delta (deletion, cell growth assay) PMID:37787768
- emc6: emc6delta (deletion, cell growth assay) PMID:37787768
- emc7: emc7delta (deletion, cell growth assay) PMID:37787768
- eme1 (Holliday junction resolvase subunit Eme1): eme1delta (deletion, cell growth assay) PMID:37787768
- emi5: sdh5delta (deletion, cell growth assay) PMID:37787768
- emr1: emr1delta (deletion, cell growth assay) PMID:37787768
- eno101: eno101delta (deletion, cell growth assay) PMID:37787768
- ent3: ent3delta (deletion, cell growth assay) PMID:37787768
- ept1: ept1delta (deletion, cell growth assay) PMID:37787768
- erd2: erd2delta (deletion, cell growth assay) PMID:37787768
- erf2: erf2delta (deletion, cell growth assay) PMID:37787768
- erm1: erm1delta (deletion, cell growth assay) PMID:37787768
- ero11: ero11delta (deletion, cell growth assay) PMID:37787768
- erp2: erp2delta (deletion, cell growth assay) PMID:37787768
- erp5: erp5delta (deletion, cell growth assay) PMID:37787768
- erv14: erv14delta (deletion, cell growth assay) PMID:37787768
- erv2: erv2delta (deletion, cell growth assay) PMID:37787768
- erv29: erv29delta (deletion, cell growth assay) PMID:37787768
- erv41: erv41delta (deletion, cell growth assay) PMID:37787768
- est1: est1delta (deletion, cell growth assay) PMID:37787768
- etr1: etr1delta (deletion, cell growth assay) PMID:37787768
- exg1: exg1delta (deletion, cell growth assay) PMID:34984977; exg1delta (deletion, cell growth assay) PMID:37787768
- fab1 (1-phosphatidylinositol-3-phosphate 5-kinase Fab1): fab1delta (deletion, cell growth assay) PMID:37787768
- fbh1: fbh1delta (deletion, cell growth assay) PMID:37787768
- fft3: fft3delta (deletion, cell growth assay) PMID:37787768
- fhl1: fhl1delta (deletion, cell growth assay) PMID:37787768
- fhn1: fhn1delta (deletion, cell growth assay) PMID:37787768
- fic1: fic1delta (deletion, cell growth assay) PMID:37787768
- fig4: fig4delta (deletion, cell growth assay) PMID:37787768
- fim1: fim1delta (deletion, cell growth assay) PMID:37787768
- fio1: fio1delta (deletion, cell growth assay) PMID:37787768
- fkh1: fkh1delta (deletion, cell growth assay) PMID:37787768
- fkh2 (DNA-binding forkhead transcription factor Fkh2): fkh2delta (deletion, cell growth assay) PMID:37787768
- flx1: flx1delta (deletion, cell growth assay) PMID:37787768
- fmc1: fmc1delta (deletion, cell growth assay) PMID:37787768
- fmp40 (adenylyltransferase): sel0delta (deletion, cell growth assay) PMID:37787768
- fnx2: fnx2delta (deletion, cell growth assay) PMID:37787768
- fpb26: fbp26delta (deletion, cell growth assay) PMID:37787768
- fra2: fra2delta (deletion, cell growth assay) PMID:37787768
- frg1: frg1delta (deletion, cell growth assay) PMID:37787768
- frp1 (Fe(3+)-chelate reductase Frp1): frp1delta (deletion, cell growth assay) PMID:37787768
- fsf1 (sideroflexin Fsf1): fsf1delta (deletion, cell growth assay) PMID:37787768
- fsv1 (SNARE Stx8): fsv1delta (deletion, cell growth assay) PMID:37787768
- fta6 (protein Fta6): fta6delta (deletion, cell growth assay) PMID:37787768
- ftp105: hid1delta (deletion, cell growth assay) PMID:34984977; hid1delta (deletion, cell viability assay) PMID:34984977; hid1delta (deletion, cell growth assay) PMID:37787768
- fub2: fub2delta (deletion, cell growth assay) PMID:37787768
- gad8: gad8delta (deletion, cell growth assay) PMID:37787768
- gar2: gar2delta (deletion, cell growth assay) PMID:37787768
- gbs1: gbs1delta (deletion, cell growth assay) PMID:37787768
- gcn1: gcn1delta (deletion, cell growth assay) PMID:37787768
- gcn20 (AAA family ATPase Gcn20): gcn20delta (deletion, cell growth assay) PMID:37787768
- gcn3: gcn3delta (deletion, cell growth assay) PMID:37787768
- gcn5: gcn5delta (deletion, cell growth assay) PMID:37787768
- gcs1: gcs1delta (deletion, cell growth assay) PMID:37787768
- gcs2 (glutamate-cysteine ligase regulatory subunit Gcs2): gcs2delta (deletion, cell growth assay) PMID:37787768
- gem1: gem1delta (deletion, cell growth assay) PMID:37787768
- get2: get2delta (deletion, cell growth assay) PMID:37787768
- gga22 (adaptin): gga22delta (deletion, cell growth assay) PMID:37787768
- ght1: ght1delta (deletion, cell growth assay) PMID:37787768
- ght5 (plasma membrane high-affinity glucose/fructose:proton symporter Ght5): ght5delta (deletion, cell growth assay) PMID:37787768
- ght8: ght8delta (deletion, cell growth assay) PMID:37787768
- gid1 (GID complex subunit, Ran GTPase binding protein Gid1): gid1delta (deletion, cell growth assay) PMID:37787768
- gid2: gid2delta (deletion, cell growth assay) PMID:37787768
- gid4: gid4delta (deletion, cell growth assay) PMID:37787768
- gid5: gid5delta (deletion, cell growth assay) PMID:37787768
- gid7: gid7delta (deletion, cell growth assay) PMID:37787768
- gid8: gid8delta (deletion, cell growth assay) PMID:37787768
- git1: git1delta (deletion, cell growth assay) PMID:37787768
- git3: git3delta (deletion, cell viability assay) PMID:34984977; git3delta (deletion, cell growth assay) PMID:37787768
- glm2: glm2delta (deletion, cell growth assay) PMID:37787768
- glo1: glo1delta (deletion, cell growth assay) PMID:37787768
- gma12 (Golgi alpha-1,2-galactosyltransferase Gma12): gma12delta (deletion, cell growth assay) PMID:37787768
- gmh4: gmh4delta (deletion, cell growth assay) PMID:37787768
- gmh5: gmh5delta (deletion, cell growth assay) PMID:37787768
- gmh6: gmh6delta (deletion, cell growth assay) PMID:37787768
- gms1: gms1delta (deletion, cell growth assay) PMID:9125114; gms1delta (deletion, cell growth assay) PMID:11447596; gms1-1 (amino_acid_mutation, Not assayed or wild type, cell growth assay) PMID:11378902; 2 more
- gon7: gon7delta (deletion, cell growth assay) PMID:37787768
- gor1: gor1delta (deletion, cell growth assay) PMID:37787768
- gos1: gos1delta (deletion, cell growth assay) PMID:37787768
- gpa1: gpa1delta (deletion, cell growth assay) PMID:37787768
- gpa2 (heterotrimeric G protein alpha-2 subunit Gpa2): gpa2delta (deletion, cell growth assay) PMID:37787768
- gpd1 (glycerol-3-phosphate dehydrogenase Gpd1): gpd1delta (deletion, cell growth assay) PMID:37787768
- gpd2: gpd2delta (deletion, cell growth assay) PMID:34984977; gpd2delta (deletion, cell growth assay) PMID:37787768
- gpi7 (GPI anchor biosynthesis protein Gpi7): gpi7delta (deletion, cell growth assay) PMID:37787768
- gpp74: gpp74delta (deletion, cell growth assay) PMID:37787768
- gpt1: gpt1delta (deletion, cell growth assay) PMID:37787768
- grn1: grn1delta (deletion, cell growth assay) PMID:37787768
- grx1: grx1delta (deletion, cell growth assay) PMID:37787768
- grx5: grx5delta (deletion, cell growth assay) PMID:37787768
- gsa1: gsa1delta (deletion, cell growth assay) PMID:37787768
- gsf1 (protein gsf1): gsf1delta (deletion, cell growth assay) PMID:37787768
- gsk3: gsk3delta (deletion, cell growth assay) PMID:34984977
- gst3: gst3delta (deletion, cell growth assay) PMID:37787768
- gyp10: gyp10delta (deletion, cell growth assay) PMID:37787768
- gyp2: gyp2delta (deletion, cell growth assay) PMID:37787768
- gyp3: gyp3delta (deletion, cell growth assay) PMID:37787768
- gyp7: gyp7delta (deletion, cell growth assay) PMID:37787768
- hal3: hal3delta (deletion, cell growth assay) PMID:37787768
- hal4: hal4delta (deletion, cell growth assay) PMID:37787768
- hbs1: hbs1delta (deletion, cell growth assay) PMID:37787768
- hel2: rqt1delta (deletion, cell growth assay) PMID:37787768
- hem14: hem14delta (deletion, cell growth assay) PMID:37787768
- hem2: hem2delta (deletion, cell growth assay) PMID:37787768
- hhp1 (serine/threonine protein kinase (CK1 family) Hhp1): hhp1delta (deletion, cell growth assay) PMID:37787768
- hht1: hht1delta (deletion, cell viability assay) PMID:34984977
- hip3 (histone chaperone Hip3): hip3delta (deletion, cell growth assay) PMID:37787768
- hip4: hip4delta (deletion, cell growth assay) PMID:37787768
- his1: his1delta (deletion, cell growth assay) PMID:37787768
- his2: his2delta (deletion, cell growth assay) PMID:37787768
- his3: his3delta (deletion, cell growth assay) PMID:37787768
- his5: his5delta (deletion, cell growth assay) PMID:37787768
- his6: his6delta (deletion, cell growth assay) PMID:37787768
- hit1 (HIT zinc finger domain-containing protein): hit1delta (deletion, cell growth assay) PMID:37787768
- hmo1: hmo1delta (deletion, cell growth assay) PMID:37787768
- hmt2: hmt2delta (deletion, cell growth assay) PMID:37787768
- hob3: hob3delta (deletion, cell growth assay) PMID:37787768
- hom6 (homoserine dehydrogenase): hom6delta (deletion, cell growth assay) PMID:37787768
- hpz2: hpz2delta (deletion, cell growth assay) PMID:37787768
- hrp3: hrp3delta (deletion, cell growth assay) PMID:37787768
- hrr1 (helicase Hrr1): hrr1delta (deletion, cell growth assay) PMID:37787768
- hse1: hse1delta (deletion, cell growth assay) PMID:37787768
- hsp16: hsp16delta (deletion, cell growth assay) PMID:37787768
- hsr1: hsr1delta (deletion, cell growth assay) PMID:37787768
- hst4: hst4delta (deletion, cell growth assay) PMID:37787768
- hus5: hus5delta (deletion, cell growth assay) PMID:37787768
- hut1: hut1delta (deletion, cell growth assay) PMID:11284010
- iah1: iah1delta (deletion, cell growth assay) PMID:37787768
- idh1: idh1delta (deletion, cell growth assay) PMID:37787768
- idh2: idh2delta (deletion, cell growth assay) PMID:37787768
- idn1: idn1delta (deletion, cell growth assay) PMID:37787768
- ies2: ies2delta (deletion, cell growth assay) PMID:37787768
- ies4: ies4delta (deletion, cell growth assay) PMID:37787768
- ies6: ies6delta (deletion, cell growth assay) PMID:37787768
- ifh1: crf1delta (deletion, cell growth assay) PMID:37787768
- ilv1 (acetolactate synthase catalytic subunit): ilv1delta (deletion, cell growth assay) PMID:37787768
- ilv3: ilv3delta (deletion, cell growth assay) PMID:37787768
- ilv5 (acetohydroxyacid reductoisomerase): ilv5delta (deletion, cell growth assay) PMID:37787768
- ilv6: ilv6delta (deletion, cell growth assay) PMID:37787768
- imp1: imp1delta (deletion, cell growth assay) PMID:37787768
- imp2: imp2delta (deletion, cell growth assay) PMID:37787768
- imt1: imt1delta (deletion, cell growth assay) PMID:37787768
- int6: int6delta (deletion, cell growth assay) PMID:34984977; int6delta (deletion, cell growth assay) PMID:37787768
- inv2: inv2delta (deletion, cell growth assay) PMID:37787768
- iph1: iph1delta (deletion, cell growth assay) PMID:37787768
- ipk1: ipk1delta (deletion, cell growth assay) PMID:37787768
- iqw1: iqw1delta (deletion, cell growth assay) PMID:37787768
- irc6: irc6delta (deletion, cell growth assay) PMID:37787768
- isp3 (protein isp3): isp3delta (deletion, cell growth assay) PMID:37787768
- iss10: iss10delta (deletion, cell growth assay) PMID:37787768
- isu1: isu1delta (deletion, cell growth assay) PMID:37787768
- izh2: izh2delta (deletion, cell growth assay) PMID:37787768
- jac1: jac1delta (deletion, cell growth assay) PMID:37787768
- jnm1: jnm1delta (deletion, cell growth assay) PMID:37787768
- kex1: kex1delta (deletion, cell growth assay) PMID:37787768
- kgd1: kgd1delta (deletion, cell growth assay) PMID:34984977; kgd1delta (deletion, cell growth assay) PMID:37787768
- kgd2: kgd2delta (deletion, cell growth assay) PMID:37787768
- kgd4: kgd4delta (deletion, cell growth assay) PMID:37787768
- kha1: kha1delta (deletion, cell growth assay) PMID:37787768
- kin1: kin1delta (deletion, cell growth assay) PMID:37787768
- klp5: klp5delta (deletion, cell growth assay) PMID:37787768
- knd1: knd1delta (deletion, cell growth assay) PMID:37787768
- knh2: knh2delta (deletion, cell growth assay) PMID:37787768
- kpa1 (DinB-like DNA repair polymerase kappa): kpa1delta (deletion, cell growth assay) PMID:37787768
- kri1: kri1delta (deletion, cell growth assay) PMID:37787768
- ksp1: ksp1delta (deletion, cell growth assay) PMID:37787768
- kti12: kti12delta (deletion, cell growth assay) PMID:37787768
- laf2: laf2delta (deletion, cell growth assay) PMID:37787768
- lat1: lat1delta (deletion, cell growth assay) PMID:37787768
- lcb4: lcb4delta (deletion, cell growth assay) PMID:37787768
- lcf1: lcf1delta (deletion, cell growth assay) PMID:34984977
- lcp1 (cyclin L family cyclin): lcp1delta (deletion, cell growth assay) PMID:37787768
- lem2: lem2delta (deletion, cell growth assay) PMID:37787768
- leu1: leu1delta (deletion, cell growth assay) PMID:37787768
- leu2: leu2delta (deletion, cell growth assay) PMID:37787768
- leu3: leu3delta (deletion, cell growth assay) PMID:37787768
- leu5: leu5delta (deletion, cell growth assay) PMID:37787768
- lip2: lip2delta (deletion, cell growth assay) PMID:37787768
- liz1: liz1delta (deletion, cell growth assay) PMID:37787768
- lkh1 (dual-specificity): lkh1delta (deletion, cell growth assay) PMID:37787768
- lmb1: lmb1delta (deletion, cell growth assay) PMID:37787768
- loz1: loz1delta (deletion, cell growth assay) PMID:37787768
- lsc1: lsc1delta (deletion, cell growth assay) PMID:37787768
- lsk1: lsk1delta (deletion, cell growth assay) PMID:37787768
- lsm1: lsm1delta (deletion, cell growth assay) PMID:37787768
- lsm8: lsm8delta (deletion, cell growth assay) PMID:37787768
- ltv1: ltv1delta (deletion, cell growth assay) PMID:37787768
- lys1 (aminoadipate-semialdehyde dehydrogenase): lys1delta (deletion, cell growth assay) PMID:37787768
- lys12: lys12delta (deletion, cell growth assay) PMID:37787768

Phenotype: sensitive to vanadate
A phenotype observed in the vegetative growth phase of the life cycle in which cells show increased sensitivity to vanadate ions (VO4(3-)). Cells stop growing (and may die) at a concentration of vanadate ions that allows wild type cells to grow.
Identifier: FYPO:0003656
Synonyms: hypersensitive to vanadate; sensitive to vanadate during vegetative growth; sensitive to vanadate ions; sensitive to vanadate(3-)
Parent terms: is a increased sensitivity to chemical during vegetative growth
